Organism: Mus musculus
Source: miEAA, miRTarBase mature

microRNAs (20):
mmu-miR-804, mmu-miR-3089-5p, mmu-miR-693-5p, mmu-miR-665-3p, mmu-miR-24-3p, mmu-miR-759, mmu-miR-1195, mmu-miR-139-5p, mmu-miR-5135, mmu-miR-1188-5p, mmu-miR-3058-5p, mmu-miR-1896, mmu-miR-546, mmu-miR-3085-3p, mmu-miR-216b-5p, mmu-miR-3961, mmu-miR-3106-5p, mmu-miR-3064-5p, mmu-miR-1199-5p, mmu-miR-3082-5p

microRNA set: Pigv
